# BMP2K (BMP2 inducible kinase)

Organism: Homo sapiens
Source: KEA3, STRING.bind library
Content: physical partners from STRING

Interacting proteins (72):
A1BG-AS1, ACTR2, AMPH, AP1B1, AP1G1, AP1G2, AP1S1, AP1S2, AP1S3, AP2A1, AP2A2, AP2B1, AP2M1, AP2S1, AP3B1, AP3B2, AP3D1, AP3S1, AP3S2, AP4B1, AP4E1, AP4M1, AP4S1, BIN1, BIN2,
BIN3, CLHC1, CLTA, CLTB, CLTC, CLTCL1, COPB1, DNM1, DNM1L, DNM2, DNM3, EGF, ENTHD1, EPN1, EPN2, EPN3, EPS15, EPS15L1, FCHO1, FCHO2, GAS7, GBA2, HIP1, HIP1R, ITSN1,
ITSN2, MX1, MX2, NECAP1, PICALM, REPS1, REPS2, SGIP1, SH3KBP1, SH3PXD2B, SLC2A10, SLC2A12, SLC2A13, SLC2A6, SLC2A8, SNAP91, SYNJ1, SYNJ2, SYNRG, TFRC, WAS, WASL
